Cell type: Erythroid cell, Blood
Species: Homo sapiens
Database: CellMarker 2.0
Cell Ontology: CL:0000232
Papers: PAGA: graph abstraction reconciles clustering with trajectory inference through a topology preserving map of single cell. Genome biology 2019 (PMID 30890159) | Integrative Single-Cell RNA-Seq and ATAC-Seq Analysis of Human Developmental Hematopoiesis. Cell stem cell 2020 (PMID 33352111) | Single-cell immune profiling reveals distinct immune response in asymptomatic COVID-19 patients. Signal transduction and targeted therapy 2021 (PMID 34531370)
Tissue: Blood
Condition: normal

Marker genes (9):
- ALAS2 (5'-aminolevulinate synthase 2): experiment (PMID 33352111, 34531370)
- EPOR (erythropoietin receptor): experiment (PMID 30890159)
- GYPA (glycophorin A (MNS blood group)): experiment (PMID 33352111)
- GATA1 (GATA binding protein 1): experiment (PMID 30890159)
- GATA2 (GATA binding protein 2): experiment (PMID 30890159)
- HBG1 (hemoglobin subunit gamma 1): experiment (PMID 33352111)
- KLF1 (KLF transcription factor 1): experiment (PMID 30890159)
- HBA1 (hemoglobin subunit alpha 1): experiment (PMID 33352111)
- Hba-a2: experiment (PMID 30890159)
